Yaba monkey tumor virus glutaredoxin-like protein
Homo sapiens, Enrichr library Virus-Host PPI P-HIPSTer 2020

Set type: human proteins that interact, or are predicted to interact, with a virus or viral protein
Resource: http://phipster.org/

Genes (9):
- BRCA1 (BRCA1 DNA repair associated)
- VCAM1 (vascular cell adhesion molecule 1)
- STAT3 (signal transducer and activator of transcription 3)
- ARHGEF4 (Rho guanine nucleotide exchange factor 4)
- FN1 (fibronectin 1)
- STAT1 (signal transducer and activator of transcription 1)
- GRB2 (growth factor receptor bound protein 2)
- SRC (SRC proto-oncogene, non-receptor tyrosine kinase)
- BAG3 (BAG cochaperone 3)
